GO term: thyroid-stimulating hormone receptor activity
Species: Gallus gallus
Database: Gene Ontology annotations
Description: Combining with thyroid-stimulating hormone to initiate a change in cell activity.
Identifier: GO:0004996
Synonyms: thyroid stimulating hormone receptor activity; thyrotropin receptor; TSH receptor activity
Parent terms: is a G protein-coupled receptor activity; is a protein-hormone receptor activity
Aspect: molecular function
Evidence codes: IBA biological aspect of ancestor; IEA electronic annotation

Genes annotated directly (1):
- TSHR (thyroid stimulating hormone receptor): enables, IEA; IBA
